# Macrocephaly-intellectual disability-neurodevelopmental disorder-small thorax syndrome ORPHA:457485

Organism: Homo sapiens
Source: Enrichr library Orphanet Augmented 2021
Set type: genes associated with a disease
Resource: http://www.orphadata.org/

Genes (101):
- ANKRD52 (ankyrin repeat domain 52)
- LARP1 (La ribonucleoprotein 1, translational regulator)
- CNOT1 (CCR4-NOT transcription complex subunit 1)
- INCENP (inner centromere protein)
- NEURL4 (neuralized E3 ubiquitin protein ligase 4)
- CKAP5 (cytoskeleton associated protein 5)
- EIF4G1 (eukaryotic translation initiation factor 4 gamma 1)
- USP24 (ubiquitin specific peptidase 24)
- KDM4A (lysine demethylase 4A)
- CHD8 (chromodomain helicase DNA binding protein 8)
- QSER1 (glutamine and serine rich 1)
- MAST2 (microtubule associated serine/threonine kinase 2)
- RRP1B (ribosomal RNA processing 1B)
- ELP1 (elongator acetyltransferase complex subunit 1)
- MCM3AP (minichromosome maintenance complex component 3 associated protein)
- AMBRA1 (autophagy and beclin 1 regulator 1)
- SNRNP200 (small nuclear ribonucleoprotein U5 subunit 200)
- HTT (huntingtin)
- FASN (fatty acid synthase)
- ABL1 (ABL proto-oncogene 1, non-receptor tyrosine kinase)
- GCN1 (GCN1 activator of EIF2AK4)
- KDM5C (lysine demethylase 5C)
- UBR5 (ubiquitin protein ligase E3 component n-recognin 5)
- BAZ1B (bromodomain adjacent to zinc finger domain 1B)
- PRRC2B (proline rich coiled-coil 2B)
- URB1 (URB1 ribosome biogenesis factor)
- MED1 (mediator complex subunit 1)
- LARS2 (leucyl-tRNA synthetase 2, mitochondrial)
- CAD (carbamoyl-phosphate synthetase 2, aspartate transcarbamylase, and dihydroorotase)
- FAN1 (FANCD2 and FANCI associated nuclease 1)
- SENP3 (SUMO specific peptidase 3)
- RPTOR (regulatory associated protein of MTOR complex 1)
- SCRIB (scribble planar cell polarity protein)
- XPO5 (exportin 5)
- EP400 (E1A binding protein p400)
- IPO9 (importin 9)
- GBF1 (golgi brefeldin A resistant guanine nucleotide exchange factor 1)
- POLA1 (DNA polymerase alpha 1, catalytic subunit)
- NUP153 (nucleoporin 153)
- CHD4 (chromodomain helicase DNA binding protein 4)
- ZNF609 (zinc finger protein 609)
- TASOR2 (transcription activation suppressor family member 2)
- HYOU1 (hypoxia up-regulated 1)
- HEATR1 (HEAT repeat containing 1)
- DDX42 (DEAD-box helicase 42)
- PRPF8 (pre-mRNA processing factor 8)
- AARS2 (alanyl-tRNA synthetase 2, mitochondrial)
- NSD2 (nuclear receptor binding SET domain protein 2)
- HERC2 (HECT and RLD domain containing E3 ubiquitin protein ligase 2)
- POLR3A (RNA polymerase III subunit A)
- ARHGAP35 (Rho GTPase activating protein 35)
- GTF2I (general transcription factor IIi)
- POLR1A (RNA polymerase I subunit A)
- PRRC2A (proline rich coiled-coil 2A)
- NOP9 (NOP9 nucleolar protein)
- KDM3B (lysine demethylase 3B)
- ZC3H7B (zinc finger CCCH-type containing 7B)
- ZKSCAN2 (zinc finger with KRAB and SCAN domains 2)
- MDN1 (midasin AAA ATPase 1)
- MTOR (mechanistic target of rapamycin kinase)
- CAPRIN1 (cell cycle associated protein 1)
- NUP188 (nucleoporin 188)
- CAMSAP1 (calmodulin regulated spectrin associated protein 1)
- KLHL11 (kelch like family member 11)
- DGCR8 (DGCR8 microprocessor complex subunit)
- HNRNPU (heterogeneous nuclear ribonucleoprotein U)
- ALMS1 (ALMS1 centrosome and basal body associated protein)
- GTF3C1 (general transcription factor IIIC subunit 1)
- UTP20 (UTP20 small subunit processome component)
- GPR75 (G protein-coupled receptor 75)
- ANKRD17 (ankyrin repeat domain 17)
- KDM1A (lysine demethylase 1A)
- DNAJC11 (DnaJ heat shock protein family (Hsp40) member C11)
- TCF20 (transcription factor 20)
- UBR4 (ubiquitin protein ligase E3 component n-recognin 4)
- AMER1 (APC membrane recruitment protein 1)
- HMGXB3 (HMG-box containing 3)
- LRPPRC (leucine rich pentatricopeptide repeat containing)
- CRAMP1 (cramped chromatin regulator 1)
- GEMIN5 (gem nuclear organelle associated protein 5)
- ANAPC1 (anaphase promoting complex subunit 1)
- ZMYM3 (zinc finger MYM-type containing 3)
- NCAPD3 (non-SMC condensin II complex subunit D3)
- KMT2D (lysine methyltransferase 2D)
- BLTP2 (bridge-like lipid transfer protein family member 2)
- PFAS (phosphoribosylformylglycinamidine synthase)
- ZBTB39 (zinc finger and BTB domain containing 39)
- ACACA (acetyl-CoA carboxylase alpha)
- HCFC1 (host cell factor C1)
- MDC1 (mediator of DNA damage checkpoint 1)
- HUWE1 (HECT, UBA and WWE domain containing E3 ubiquitin protein ligase 1)
- ZNF142 (zinc finger protein 142)
- DROSHA (drosha ribonuclease III)
- PIK3R4 (phosphoinositide-3-kinase regulatory subunit 4)
- ICE1 (interactor of little elongation complex ELL subunit 1)
- DYNC1H1 (dynein cytoplasmic 1 heavy chain 1)
- PRKDC (protein kinase, DNA-activated, catalytic subunit)
- TRRAP (transformation/transcription domain associated protein)
- PDCD11 (programmed cell death 11)
- NUP205 (nucleoporin 205)
- YEATS2 (YEATS domain containing 2)
